Organism: Mus musculus
Source: Gene Ontology annotations
Aspect: biological process
Evidence codes: IMP mutant phenotype

Genes annotated directly (1):
- Arid1a (AT-rich interaction domain 1A): acts upstream of or within, IMP PMID:23129809

GO term: optic cup formation involved in camera-type eye development
The developmental process pertaining to the initial formation of the optic cup, a two-walled vesicle formed from the optic vesicle.
Identifier: GO:0003408
Parent terms: is a anatomical structure formation involved in morphogenesis; part of optic cup morphogenesis involved in camera-type eye development
